Organism: Xenopus tropicalis
Source: Alliance of Genome Resources disease annotations
Evidence codes: IEA electronic annotation

Associated genes (1):
- foxp1 (forkhead box P1): implicated via orthology, IEA based on FOXP1 (Hsa)

Disease: intellectual disability-severe speech delay-mild dysmorphism syndrome
A syndromic intellectual disability characterized by global developmental delay with moderate to severe speech delay, dysmorphic craniofacial features, and gross motor skill delays that particularly affects expressive speech that has material basis in heterozygous mutation in the FOXP1 gene on chromosome 3p13.
Identifier: DOID:0111331
Synonyms: FOXP1 haploinsufficiency; FOXP1-RELATED CONDITION; FOXP1-Related Neurodevelopmental Disorder; FOXP1 syndrome; IDDLA; intellectual developmental disorder with language impairment and with or without autistic features
Parent terms: is a autosomal dominant disease; is a syndromic intellectual disability; is a autistic disorder; is a Language Development Disorders
